Organism: Homo sapiens
Source: ChEA3 tissue library, lymphatic
Content: genes co-expressed with the factor in samples of this tissue

Co-expressed genes (300):
BRD4, RUNDC1, EBF1, SF3B2, CTCF, MIOS, SWAP70, WHAMM, AFTPH, TMEM131, TMEM268, LRCH3, SAFB, SYCP3, ZNF791, PTPRO, LYRM7, MARF1, ZNF555, SCAF4, NFX1, PRRC2C, POGZ, TCF23, ANP32B,
TFAP4, NUAK2, CD180, COL28A1, ZNF570, RSL1D1, SLC2A11, FCHSD2, CHD7, BCL11A, ZFP91-CNTF, COX19, ZC3H12D, BCAS4, RP11-286N22.8, UPF2, PDCD7, ZRANB3, GATAD2B, NUGGC, FNBP1, IFNLR1, RAB30, ZNF397, TTC9,
MARK2, TFCP2, TRIM38, RILPL1, ZNF70, REL, RNFT2, ILDR1, GRB2, ZNF8, E2F5, RAB11FIP4, GABPB2, MAP3K9, CATSPER2, CIRSR, SAFB2, PRKD2, PPFIBP2, SRRM1, TTYH1, TBC1D22A, ANKRD11, SIN3A, KCNH8,
EFHB, RASL10B, TXLNG, BLOC1S3, ZNF264, LPAR5, STK17A, PKNOX1, C12orf42, NRIP2, LOC102724594, HAUS8, NOM1, TAF8, SMARCC1, ZNF101, POU2F2, PRKCD, CEP63, GKAP1, CHRAC1, RHBDD1, RAP1A, PRDM2, BCL2L14,
VAV1, UTP6, ANKHD1, ZNF665, CNOT3, TCF3, ZC3H8, SDK2, GGA2, ZNF136, POU2AF1, ANKRD13A, ZHX2, PLCXD1, TVP23A, THRAP3, HLA-DPB1, TMEM131L, TUT4, FRMPD1, SART3, ZNF556, ZNF506, ZNF766, SETD2,
NUBPL, RPL28, ST6GAL1, ELK4, FBXL20, ZNF852, BEND5, ZNF347, EZR, TSLIG1, MACO1, PPTC7, SPEN, PHF12, COBLL1, RTF1, ZNF225, ZFP82, XPNPEP3, GOSR1, HLA-DOA, SH2D3A, TSLIG2, KMT2A, RABEP1,
VAV2, RP11-330H6.5, CPNE5, TNNT2, RPP14, CD40, ARHGAP25, GRK3, SLC52A1, INO80B, BASP1, FOXP1, ZFP69, STAG3, DDX46, ZNF587, RNMT, ZBTB24, CEP104, ZNF439, PCF11, P2RX5-TAX1BP3, AC002985.3, CRLF2, CD83,
ATXN7L1, SLC35E3, U2AF1L4, PALS2, RP5-961K14.2, PGBD4, MTMR14, DDX18, UBE2Q1, AP003068.18, UBE2R2, BTLA, MILR1, BOD1L1, PTGES3L, RP1-302D9.5, PAX5, DOC2A, MAK, SH3KBP1, LA16C-431H6.6, RAPGEF1, EIF2D, SIPA1L3, SLC15A4,
SNAPC3, ZNF587B, AC024060.1, QSOX2, ZNF576, CLASRP, AP1S3, TSLIG3C, WAC, COX18, TCEANC2, PTPN23, ADD2, NDE1, QPCTL, HLA-DQA1, ZFP14, BACH2, RP11-820K3.3, HLA-DRA, OSBPL11, LIX1L, RAB21, SYT5, IRF4,
TGS1, FCAR, FCMR, LTO1, MAP1LC3C, AP006285.1, AP006285.2, RBBP5, ARHGEF2, PCYT1B, TMEM255A, WDR83, IKZF3, CAPRIN2, USP24, TNFRSF13C, ETV6, CYP1A2, BAZ1A, ERICH1, DLK2, ENAM, MS4A1, TRABD2A, COPS7B,
ZNF461, CCNK, MPHOSPH10, CCDC102A, IFT54, ZNF554, LY86, C12orf76, ZNF169, USP11, MBD2, OXSR1, GID4, ZNF213, DEPDC5, HIVEP3, PLEKHF2, POLR3D, KDM4B, HERC2P8, MBD4, OR2C1, HNRNPUL2, CNDP1, FNBP1P1,
CTD-2207O23.3, IL24, CBFA2T3, ZBTB8B, RPS16, CTC-281F24.3, BANK1, AGMAT, MREG, BTK, AP4S1, LAPTM5, PHF14, TLCD3B, OPA3, STX4, TMEM192, SLC29A4, ZNF793, PEX26, TRAPPC2, IGKV1OR2-108, ZNF234, HERC2P5, CFAP74

Transcription factor: TERF2 (telomeric repeat binding factor 2)
